regulation of definitive erythrocyte differentiation
Rattus norvegicus, Gene Ontology annotations

Any process that modulates the rate, frequency, or extent of definitive erythrocyte differentiation. Definitive erythrocyte differentiation occurs as part of the process of definitive hemopoiesis.

Identifier: GO:0010724
Synonyms: regulation of definitive erythropoiesis; regulation of definitive RBC differentiation; regulation of definitive red blood cell differentiation
Parent terms: is a regulation of erythrocyte differentiation
Regulates: regulates definitive erythrocyte differentiation
Aspect: biological process
Evidence codes: IEA electronic annotation; ISO sequence orthology

Genes annotated directly (4):
- Gata1 (GATA binding protein 1): involved in, IEA; ISO
- Rbfox2 (RNA binding fox-1 homolog 2): involved in, IEA; ISO
- Senp1 (SUMO specific peptidase 1): acts upstream of or within, ISO
- Zfpm1 (zinc finger protein, multitype 1): involved in, IEA; ISO
